Organism: Homo sapiens
Source: GenCC gene-disease validity submissions

Genes (1):
- TUBB8 (tubulin beta 8 class VIII): definitive (semidominant, Ambry Genetics); strong (autosomal dominant, Ambry Genetics); limited (autosomal recessive, Ambry Genetics); strong (autosomal dominant, Labcorp Genetics (formerly Invitae)) PMID:26789871 PMID:27273344; 2 more

Disease: oocyte maturation defect 2
Identifier: MONDO:0021573
